GO term: D-xylose metabolic process
Species: Arabidopsis thaliana
Database: Gene Ontology annotations
Description: The chemical reactions and pathways involving D-xylose, a naturally occurring plant polysaccharide.
Identifier: GO:0042732
Synonyms: D-xylose metabolism
Parent terms: is a pentose metabolic process
Aspect: biological process
Evidence codes: IBA biological aspect of ancestor; IDA direct assay; IEA electronic annotation; TAS traceable author statement

Genes annotated directly (8):
- UXS4 (UDP-xylose synthase 4): acts upstream of or within, TAS PMID:12481102 | involved in, IEA; IBA
- XK-2 (xylulose kinase-2): involved in, IEA
- UXS3 (UDP-glucuronic acid decarboxylase 3): acts upstream of or within, IDA PMID:12481102 | involved in, IEA; IBA
- UXS5 (UDP-XYL synthase 5): acts upstream of or within, TAS PMID:12481102 | involved in, IEA; IBA
- UXS6 (UDP-XYL synthase 6): involved in, IEA; IBA
- AT2G28755 (UDP-D-glucuronate carboxy-lyase-like protein): involved in, IEA
- AUD1 (NAD(P)-binding Rossmann-fold superfamily protein): acts upstream of or within, IDA PMID:12481102 | involved in, IDA PMID:15655675; IEA; IBA
- UXS1 (UDP-glucuronic acid decarboxylase 1): acts upstream of or within, IDA PMID:12481102 | involved in, IDA PMID:12481102; IEA; IBA
